Phenotype: associative learning
Species: Danio rerio
Database: ZFIN single-gene phenotypes, by affected structure or process
Description: Learning by associating a stimulus (the cause) with a particular outcome (the effect).
Identifier: GO:0008306
Synonyms: classical conditioning; conditional learning; conditional response; Pavlovian conditioning
Parent terms: is a learning
Aspect: biological process

Genes whose perturbation gives this phenotype (1):
- ache (acetylcholinesterase (Yt blood group)): (increased occurrence) ache<sb55/+> ZDB-PUB-151104-5; (increased rate) ache<sb55/+> (AB) ZDB-PUB-060216-4
